cpt1a
Homo sapiens, Harmonizome dataset GeneRIF Biological Term Annotations

carnitine palmitoyltransferase 1A (liver). The mitochondrial oxidation of long-chain fatty acids is initiated by the sequential action of carnitine palmitoyltransferase I (which is located in the outer membrane and is detergent-labile) and carnitine palmitoyltransferase II (which is located in the inner membrane and is detergent-stable), together with a carnitine-acylcarnitine translocase. CPT I is the key enzyme in the carnitine-dependent transport across the mitochondrial inner membrane and its deficiency results in a decreased rate of fatty acid beta-oxidation. Alternatively spliced transcript variants encoding different isoforms have been found for this gene. [provided by RefSeq, Jul 2008] (NCBI Entrez Gene Database, 1374)

Set type: biological term
Association: gene-biological term associations from literature-supported statements describing functions of genes
Measurement: association by literature curation

Genes (10):
CPT1A CPT1C CPT2 CRAT CROT INSR LEPR PPARA PPARGC1A ZFP57
